positive regulation of immune effector process
Mus musculus, Gene Ontology annotations

Any process that activates or increases the frequency, rate, or extent of an immune effector process.

Identifier: GO:0002699
Synonyms: up regulation of immune effector process; up-regulation of immune effector process; upregulation of immune effector process
Parent terms: is a positive regulation of immune system process; is a regulation of immune effector process
Regulates: positively regulates immune effector process
Child terms with annotated genes: positive regulation of production of molecular mediator of immune response (132); positive regulation of leukocyte mediated immunity (187); positive regulation of mast cell activation involved in immune response (1); positive regulation of leukocyte degranulation (37); positive regulation of memory T cell differentiation (4); positive regulation of T-helper 1 cell differentiation (8); positive regulation of T-helper 2 cell differentiation (7); positive regulation of complement activation (7); positive regulation of respiratory burst involved in inflammatory response (2); positive regulation of immune complex clearance by monocytes and macrophages (3); positive regulation of plasma cell differentiation (4); positive regulation of MDA-5 signaling pathway (4); positive regulation of opsonization (10); positive regulation of T-helper 17 cell differentiation (10); positive regulation of T cell activation via T cell receptor contact with antigen bound to MHC molecule on antigen presenting cell (3)
Aspect: biological process
Evidence codes: IEA electronic annotation; TAS traceable author statement

Genes annotated directly (3):
- Malt1 (MALT1 paracaspase): involved in, IEA
- Tnf (tumor necrosis factor): involved in, IEA
- Tnfsf4 (tumor necrosis factor (ligand) superfamily, member 4): involved in, TAS PMID:18713990

Further genes annotated to more specific terms (288):
Tyrobp, Ep300, H2-L, Vamp8, Xcl1, Hlx, Sirt1, Raet1c, Tfrc, Lacc1, Cd55b, Clec7a, Kmt5c, P2rx7, Cd27, Prkaa1, Adora2b, H2-Q7, H2-T24, Cd244a, Hpx, Tlr2, Slamf1, Sell, H60c,
Sectm1a, Raet1d, Tlr4, Tap2, Laptm5, Spon2, Myo18a, Ighg2b, Prkcz, Ripk2, Nmur1, H2-DMb1, Paxip1, Syk, H2-T3, Mif, H2-Q6, Cd86, Klre1, Raet1b, Pomc, Scimp, Ighg2a, Ufl1, Mzb1,
Cadm1, Tlr9, Irf1, Pgc, Phb1, Dnajb9, Trim6, Nfkbid, Klri2, Rps19, Rbp4, Pms2, Phb2, Atad5, Rtn4, Colec11, Socs5, Shld1, Lamp1, Hspd1, Klhl22, Slamf6, Cd81, Kit, Cd28,
Ccl2, Il6, H2-M1, Klrk1, Pvr, Lypd10, Sh2d1b2, Cd55, Rsad2, Vamp7, Mr1, Il1r1, Vav1, Nod2, Trp53bp1, Ptafr, Stx7, Ighe, Zbtb1, H2-K1, Cfp, Nr4a3, Raet1a, Gab2, Exosc3,
Nfkbiz, Lypd11, Il10, Galnt2, Sh2d1a, H2-D1, Pla2g5, Fcer1g, Tbx21, Il21, Ccl19, Slc22a13, Lbp, Il13, Cd177, Ifng, Cd36, Rasgrp1, Sh2d1b1, Pld2, Cd24a, Gimap5, Klrb1c, Stap1, H2-T23,
Fcer2a, Il1b, Fcer1a, Pnp, Stxbp2, Il12a, Gata2, Il4ra, Dhx36, Ffar2, Gpi1, Fcnb, Colec10, Zp3, Inava, Sectm1b, Ighg3, Tgfb1, Foxp1, Hmces, Fcgr1, Ephb2, Gata3, Il12b, Tac1,
Ddx1, Tnfrsf4, Mad2l2, Il2, Klrd1, Ddrgk1, Usp17le, Nlrp3, Ccr2, Il17a, H2-Q8, Crhr1, Azgp1, Btk, Bid, Stat6, Itgb2l, Nsd2, Tnfrsf14, Pla2g3, Shld3, Il17f, H2-M10.1, H2-DMb2, C3,
Ms4a2, Mbl2, Ticam1, Klri1, Rif1, Brd2, Snx4, Fadd, H2-M2, Cd46, Il5, Stat5a, Il23a, Rasgrp4, Foxp3, Lag3, Clcf1, Ywhag, Sema7a, Ighg1, Hspa8, Wnt5a, H2-M9, Raet1e, Ulbp1,
Dpp4, Map3k7, Cd7, Lta, Itgb2, Shld2, Pagr1a, Crtam, Stxbp1, Il18, Ighg2c, Masp2, Cd1d1, Anxa1, Nectin2, Trem2, Hk1, Cd160, F2rl1, Ffar3, Adora3, Arg1, Masp1, Il33, B2m,
Mir326, Il18rap, Cd37, Ptprc, Opa1, Mavs, Clnk, C6, Tek, Ddx60, Cd226, 6030468B19Rik, Irf5, Brd4, Dennd1b, Il4, H2-Q10, Spi1, Arid5a, H60b, H2-M3, Ddx21, Kmt5b, Gimap3, Exosc6,
Fbxo38, Sphk2, Nmu, Cyrib, Traf2, Xbp1, Ighm, H2-M11, Mlh1, Pck1, Htr2a, Gata1, Pik3c3, Traf6, H2-T5, Plcg2, Stx4a, Fcgr3, Dhx58, Stat5b, Tnfsf13, Ptpn22, Msh2, Itgam, Cd40,
H2-Q9, Klk7, Fzd5, Cd74, Ankrd17, Sash3, Ap1g1, Ighg, Rigi, Rara, Il18r1, Ccr7, Fgr
